Organism: Homo sapiens
Source: Human Phenotype Ontology gene annotations

Genes with this phenotype in their diseases (1):
- GSN (gelsolin): Finnish type amyloidosis (OMIM:105120, 2/2)

Phenotype: Renal glomerular amyloid deposition
Amyloid deposits located in the glomeruli in a focal segmental, diffuse segmental or diffuse global fashion. This abnormality can be accompanied by mesangial involvement and in later stages also involvement of the peripheral capillaries.
Identifier: HP:0032614
Parent terms: is a Renal amyloidosis
